oligosaccharyltransferase complex
Aspergillus nidulans FGSC A4, Gene Ontology annotations

A protein complex that is found in the endoplasmic reticulum membrane of eukaryotes and transfers lipid-linked oligosaccharide precursor to asparagine residues on nascent proteins. The complex includes at least eight non-identical subunits. Different forms of the complex containing distinct subunits have been detected in mammals.

Identifier: GO:0008250
Synonyms: oligosaccharyl transferase complex; OST complex
Parent terms: is a membrane protein complex; is a endoplasmic reticulum protein-containing complex; is a transferase complex; part of endoplasmic reticulum membrane
Aspect: cellular component
Evidence codes: IBA biological aspect of ancestor; IEA electronic annotation

Genes annotated directly (1):
- ANIA_04683 (dolichyl-diphosphooligosaccharide-protein glycotransferase subunit beta): part of, IBA

Genes annotated directly: part of, IBA; IEA (4):
- ANIA_01455 (dolichyl-diphosphooligosaccharide--protein glycosyltransferase subunit STT3)
- ANIA_01683 (putative oligosaccharyltransferase subunit ribophorin II)
- ANIA_04031 (dolichyl-diphosphooligosaccharide-protein glycotransferase subunit epsilon)
- ANIA_07472 (dolichyl-diphosphooligosaccharide--protein glycotransferase subunit OST1)
